Organism: Homo sapiens
Source: miEAA, miRTarBase mature

microRNAs (6):
- hsa-miR-377-5p
- hsa-miR-3922-5p
- hsa-miR-6086
- hsa-miR-655-5p
- hsa-miR-6832-3p
- hsa-miR-6851-3p

microRNA set: PPP3CC
